Organism: Mus musculus
Source: CellMarker 2.0
Tissue: Choroid
Condition: normal

Marker genes (1):
- Pdgfrb (platelet derived growth factor receptor, beta polypeptide): experiment (PMID 32268117)

Cell type: Pericyte, Choroid
Cell Ontology: CL:0000669
Papers: Single-Cell RNA Sequencing Maps Endothelial Metabolic Plasticity in Pathological Angiogenesis. Cell metabolism 2020 (PMID 32268117)
